Organism: Mus musculus
Source: Gene Ontology annotations
Aspect: molecular function
Evidence codes: IBA biological aspect of ancestor; IDA direct assay; IEA electronic annotation; IPI physical interaction; ISO sequence orthology; ISS sequence or structural similarity

Genes annotated directly (7):
- Dnali1 (dynein, axonemal, light intermediate polypeptide 1): enables, IPI with Dync1h1 (has input Dync1h1) PMID:16496424; IBA
- Trim58 (tripartite motif-containing 58): enables, IDA PMID:25241935
- Dnal1: enables, IBA; IEA; ISO
- Dync1li1: enables, IBA; IEA; ISO
- Dync2i1: enables, IEA
- Dync2li1: enables, ISS; IBA; ISO; IEA
- Clxn (calaxin): enables, ISO

Genes annotated directly: enables, IBA (8):
Dync2i2 Dnai2 Dnai4 Dnai3 Dync1li2 Dnai1 Dync1i1 Dync1i2

GO term: dynein heavy chain binding
Binding to a heavy chain of the dynein complex.
Identifier: GO:0045504
Parent terms: is a protein binding
